Organism: Rattus norvegicus
Source: Gene Ontology annotations
Aspect: molecular function
Evidence codes: IEA electronic annotation; ISO sequence orthology

Genes annotated directly (2):
- Slc35a5 (solute carrier family 35, member A5): enables, IEA; ISO
- Slc35d1 (solute carrier family 35 member D1): enables, IEA; ISO

Genes annotated directly: enables, IEA (4):
- Slc35a1 (solute carrier family 35 member A1)
- Slc35a2 (solute carrier family 35 member A2)
- Slc35a3 (solute carrier family 35 member A3)
- Slc35a4 (solute carrier family 35, member A4)

Further genes annotated to more specific terms (6):
- Slc35g3 (solute carrier family 35, member G3)
- Slc35d4 (solute carrier family 35 member D4)
- Slc35b4 (solute carrier family 35 member B4)
- Slc35d2 (solute carrier family 35 member D2)
- Slc35b1 (solute carrier family 35, member B1)
- Slc35d3 (solute carrier family 35, member D3)

GO term: pyrimidine nucleotide-sugar transmembrane transporter activity
Enables the transfer of a pyrimidine nucleotide-sugar from one side of a membrane to the other. Pyrimidine nucleotide-sugars are pyrimidine nucleotides in glycosidic linkage with a monosaccharide or monosaccharide derivative.
Identifier: GO:0015165
Parent terms: is a nucleotide-sugar transmembrane transporter activity
Child terms with annotated genes: CMP-N-acetylneuraminate transmembrane transporter activity (1); UDP-galactose transmembrane transporter activity (3); UDP-glucose transmembrane transporter activity (2); UDP-glucuronate transmembrane transporter activity (2); UDP-N-acetylglucosamine transmembrane transporter activity (5); UDP-N-acetylgalactosamine transmembrane transporter activity (2); UDP-xylose transmembrane transporter activity (1)
